GO term: ATP transmembrane transporter activity
Species: Macaca mulatta
Database: Gene Ontology annotations
Description: Enables the transfer of ATP, adenosine triphosphate, from one side of a membrane to the other.
Identifier: GO:0005347
Parent terms: is a adenine nucleotide transmembrane transporter activity; is a purine ribonucleotide transmembrane transporter activity
Child terms with annotated genes: ATP:ADP antiporter activity (5); ATP:phosphate antiporter activity (5)
Aspect: molecular function
Evidence codes: IBA biological aspect of ancestor; IEA electronic annotation

Genes annotated directly (1):
- SLC25A17 (solute carrier family 25 member 17): enables, IEA; IBA

Genes annotated directly: enables, IEA (6):
- SLC25A42 (solute carrier family 25 member 42)
- SLC25A24 (solute carrier family 25 member 24)
- PANX1 (pannexin 1)
- ANKH (ANKH inorganic pyrophosphate transport regulator)
- SLC25A41 (solute carrier family 25 member 41)
- SLC17A9 (solute carrier family 17 member 9)

Further genes annotated to more specific terms (8):
LOC695041, SLC25A31, SLC25A43, SLC25A23, SLC25A4, LOC719811, SLC25A5, SLC25A25
